# gluconolactonase activity

Organism: Gallus gallus
Source: Gene Ontology annotations
Aspect: molecular function
Evidence codes: IBA biological aspect of ancestor; IEA electronic annotation; ISS sequence or structural similarity

Catalysis of the reaction: D-glucono-1,5-lactone + H2O = D-gluconate.

Genes annotated directly (2):
- RGNL (regucalcin like): enables, IEA; IBA
- RGN (regucalcin): enables, IEA; IBA; ISS

Identifier: GO:0004341
Parent terms: is a carboxylic ester hydrolase activity
